Organism: Homo sapiens
Source: DisGeNET, all sources
Class: Neoplastic Process

Score 0.1 to 0.3 (1):
ERBB2

Score below 0.1, mostly text-mined (70):
- SMUG1 (single-strand-selective monofunctional uracil-DNA glycosylase 1)
- TP53 (tumor protein p53)
- ESR1 (estrogen receptor 1)
- ABCB1 (ATP binding cassette subfamily B member 1)
- EGFR (epidermal growth factor receptor)
- GSTP1 (glutathione S-transferase pi 1)
- PGR (progesterone receptor)
- VEGFA (vascular endothelial growth factor A)
- TBC1D9 (TBC1 domain family member 9)
- BCL2 (BCL2 apoptosis regulator)
- PTEN (phosphatase and tensin homolog)
- ADRB2 (adrenoceptor beta 2)
- ATM (ATM serine/threonine kinase)
- BAG1 (BAG cochaperone 1)
- CA9 (carbonic anhydrase 9)
- CASP3 (caspase 3)
- CD40 (CD40 molecule)
- CDKN1B (cyclin dependent kinase inhibitor 1B)
- CTNNB1 (catenin beta 1)
- CYP19A1 (cytochrome P450 family 19 subfamily A member 1)
- DHCR24 (24-dehydrocholesterol reductase)
- EGF (epidermal growth factor)
- EZH2 (enhancer of zeste 2 polycomb repressive complex 2 subunit)
- FANCC (FA complementation group C)
- GHR (growth hormone receptor)
- GSTM1 (glutathione S-transferase mu 1)
- GSTT1 (glutathione S-transferase theta 1)
- IL18 (interleukin 18)
- ITK (IL2 inducible T cell kinase)
- KRT19 (keratin 19)
- RPSA (ribosomal protein SA)
- LRP1 (LDL receptor related protein 1)
- MAGEA4 (MAGE family member A4)
- MLH1 (mutL homolog 1)
- ABCC1 (ATP binding cassette subfamily C member 1 (ABCC1 blood group))
- NEU1 (neuraminidase 1)
- NFKB1 (nuclear factor kappa B subunit 1)
- PTPRA (protein tyrosine phosphatase receptor type A)
- REST (RE1 silencing transcription factor)
- CCL5 (C-C motif chemokine ligand 5)
- SKP2 (S-phase kinase associated protein 2)
- SLC22A3 (solute carrier family 22 member 3)
- SPINT1 (serine peptidase inhibitor, Kunitz type 1)
- ST14 (ST14 transmembrane serine protease matriptase)
- TOP2A (DNA topoisomerase II alpha)
- XK (X-linked Kx blood group antigen, Kell and VPS13A binding protein)
- CXCR4 (C-X-C motif chemokine receptor 4)
- ABCC3 (ATP binding cassette subfamily C member 3)
- NRP1 (neuropilin 1)
- CCN6 (cellular communication network factor 6)
- ARHGEF7 (Rho guanine nucleotide exchange factor 7)
- NEURL1 (neuralized E3 ubiquitin protein ligase 1)
- MVP (major vault protein)
- PTENP1 (phosphatase and tensin homolog pseudogene 1)
- WIF1 (Wnt inhibitory factor 1)
- NLRP1 (NLR family pyrin domain containing 1)
- BBC3 (BCL2 binding component 3)
- HPGDS (hematopoietic prostaglandin D synthase)
- CD274 (CD274 molecule)
- ASCC1 (activating signal cointegrator 1 complex subunit 1)
- RMDN1 (regulator of microtubule dynamics 1)
- CXXC5 (CXXC finger protein 5)
- RMDN3 (regulator of microtubule dynamics 3)
- SYBU (syntabulin)
- MIB1 (MIB E3 ubiquitin protein ligase 1)
- MAP1LC3B (microtubule associated protein 1 light chain 3 beta)
- RMDN2 (regulator of microtubule dynamics 2)
- MIR26B (microRNA 26b)
- MIR34A (microRNA 34a)
- H3P40 (H3 histone pseudogene 40)

Disease: Locally advanced breast cancer
UMLS: C3495949
